# LHX9 (LIM homeobox 9)

Organism: Homo sapiens
Source: ChEA3 tissue library, adipose
Content: genes co-expressed with the factor in samples of this tissue

Co-expressed genes (300):
GRIK2, GLYATL2, TBX18, GIP, SPOCK3, KCNS2, CCDC74B, CDK15, CDH18, TENT5A, CPA6, OSR2, DEFB125, PCDHGA11, AC009133.23, RPL7AP28, NCAM2, S1PR2, OSTCP6, SLC7A11, RP11-722G7.1, CHRM2, KCNQ5, MAGEA9B, SEMA5A,
CCDC74A, CHEK1, TRIM2, TCEAL7, HEPH, IGFBP6, PCDHGA5, FUT8, BEND6, FAM171B, TWSG1, FKBP7, PTN, RAB23, RP11-440I14.4, ATP6V1G2, EIF4BP3, CRABP2, SYT11, CPT1C, CDH10, RP11-336N8.3, C14orf132, NUDT11, KAZALD1,
PAX3, CTC-471F3.5, RP13-235E23.1, RP11-348M3.2, NLGN4Y, TMEM26, SCRN1, LTBP1, SHROOM3, PCDHGB4, RBMXP2, SIX4, TPST1, IL1RAPL2, PPP4R4, HHIPL1, WEE1, ST13P2, SAGE4P, PRRX2, RSL24D1P4, ESPNL, PKDREJ, PDE7B, ZNF425,
SCN9A, BAG2, OR52E3P, EEF1A1P21, RP11-460B17.1, OSBPL3, VEPH1, ZNF286A, FMN2, RP11-795A2.2, FKBP4P1, ANKRD13A, KCNK2, RP11-674I16.2, DPY19L1, AP000568.2, TLCD5, POLH, GAPDHP40, ARSJ, PRKCA, SULF1, ADD3, LYPLA2P2, PRKG1,
FZD7, RAB34, PHETA2, MYL6BP1, FAP, ATG3P1, PHEX, SEC31A, MTCO3P10, RP11-977G19.10, NPY2R, RPL7AP33, TXNRD1, LPAR1, BNC2, ATP8B2, FSTL1, MAP1A, RP11-1J11.1, AK5, VAT1L, RPS12P24, LINC02572, C8orf88, ARSB,
TMEM263, KRT8P29, SLC1A1, ALPK2, RPL22P11, CFAP299, TBC1D19, PCDHGB5, SOCS5, PLPP3, GSDME, ANGPTL1, DPYD, CMKLR2, EDA2R, CCDC80, OSTCP2, MCU, PRPS2, PMAIP1, MFAP2, THG1L, FAM114A1, RPS15AP1, DOK4,
NXN, RP11-432B6.3, CA12, POPDC3, PIF1, COPB1, RP11-476B13.2, GAL3ST4, GULP1, FAM131B, RP11-382N13.3, C12orf75, RPL6P25, GABRB1, KY, FEZ1, OLFML3, LRRC8E, SINHCAFP3, R3HDM2P1, OR1L3, FAS, DNAI3, MOCOS, IL17RC,
STXBP5, MINAR1, XXCOS-LUCA11.5, ACTR3P2, GPR176, TPM4, AHRR, C11orf87, BDNF, SGTB, NIPAL3, RPSAP13, MR1, NKX2-5, GALNT5, FOXL1, PTGIS, TNP2, RP11-511B7.1, PTPN13, POPDC1, RPS3AP5, TRPC4, RP11-548K12.12, MASP1,
RP11-254G11.1, P4HA2, WNK4, AC009967.3, AP006294.2, GPX8, RP11-824M15.3, OR51A1P, ITGBL1, GAPDHP21, OR52E7P, RP11-1360M22.2, ADAMTSL1, GLT8D2, COLGALT2, ECM1, PCDHGB3, MTND2P21, VWC2L, ASCC3, PCDHGA7, RPSAP55, CHEK2, TMTC3, CTD-2228K2.1,
MOXD1, SLC25A6P6, AC013404.1, EVC2, PSPN, HOXB9, RP3-437C15.2, MTCL1, GLI2, KIAA0513, OR4Q3, PCOLCE, ASZ1, SLC13A3, RP11-810K23.6, ANO4, AC063976.7, CABYR, CAMK2D, OR10N1P, PCDHGA4, DOCK5, ASAP3, GPSM2, CTC-444N24.9,
UGDH, PRKD1, RELN, AC139103.1, ZNF215, RP11-83J16.1, RPL29P19, LRRC49, RP1-197J16.1, ZNF214, PPP1R3C, IGF2BP3, AFAP1, PROCR, RP11-38O14.5, RIMS1, GSR, KLF12, EEF1A1P9, ACOT12, RP11-226L15.1, GPR161, FSBP, CTB-1144G6.5, FGF5,
SAPCD2P4, PFKM, SLC9D1, COL16A1, KRT18P42, CFAP418, SNX25P1, RECK, NOL8P1, TCF12, TRNP1, RPS27L, RPL34P1, TERF1P2, TNFRSF19, ADAMTS6, TCTN1, KRT18P65, P3H1, RPL7AP25, NGF, FRMPD4, SLC2A2, EIF3LP1, ELOVL4
